Gene set: HLA-DPA1
Species: Homo sapiens
Database: Harmonizome dataset Pathway Commons Protein-Protein Interactions
Description: major histocompatibility complex, class II, DP alpha 1. HLA-DPA1 belongs to the HLA class II alpha chain paralogues. This class II molecule is a heterodimer consisting of an alpha (DPA) and a beta (DPB) chain, both anchored in the membrane. It plays a central role in the immune system by presenting peptides derived from extracellular proteins. Class II molecules are expressed in antigen presenting cells (APC: B lymphocytes, dendritic cells, macrophages). The alpha chain is approximately 33-35 kDa and its gene contains 5 exons. Exon one encodes the leader peptide, exons 2 and 3 encode the two extracellular domains, exon 4 encodes the transmembrane domain and the cytoplasmic tail. Within the DP molecule both the alpha chain and the beta chain contain the polymorphisms specifying the peptide binding specificities, resulting in up to 4 different molecules. [provided by RefSeq, Jul 2008] (NCBI Entrez Gene Database, 3113)
Link: http://www.ncbi.nlm.nih.gov/gene/3113
Set type: interacting protein
Association: protein-protein associations from low-throughput or high-throughput protein-protein interaction data
Measurement: association by data aggregation

Genes (75):
- SPTBN2 (spectrin beta, non-erythrocytic 2)
- KIF18A (kinesin family member 18A)
- DYNC1I2 (dynein cytoplasmic 1 intermediate chain 2)
- DYNLL1 (dynein light chain LC8-type 1)
- KLC3 (kinesin light chain 3)
- LCP2 (lymphocyte cytosolic protein 2)
- KIF5B (kinesin family member 5B)
- CENPE (centromere protein E)
- KIF2C (kinesin family member 2C)
- KIF11 (kinesin family member 11)
- PRKCQ (protein kinase C theta)
- CD274 (CD274 molecule)
- LGMN (legumain)
- DYNC1LI2 (dynein cytoplasmic 1 light intermediate chain 2)
- KIF3A (kinesin family member 3A)
- KIF15 (kinesin family member 15)
- KIFAP3 (kinesin associated protein 3)
- CD4 (CD4 molecule)
- RACGAP1 (Rac GTPase activating protein 1)
- DYNC2H1 (dynein cytoplasmic 2 heavy chain 1)
- HLA-DPB1 (major histocompatibility complex, class II, DP beta 1)
- KLC1 (kinesin light chain 1)
- PDCD1LG2 (programmed cell death 1 ligand 2)
- DNM1 (dynamin 1)
- CTSE (cathepsin E)
- CD3G (CD3 gamma subunit of T-cell receptor complex)
- DNM2 (dynamin 2)
- CTSS (cathepsin S)
- CSK (C-terminal Src kinase)
- KIF4B (kinesin family member 4B)
- CTSA (cathepsin A)
- RAB7A (RAB7A, member RAS oncogene family)
- CD74 (CD74 molecule)
- KIF22 (kinesin family member 22)
- CTSB (cathepsin B)
- GRAP2 (GRB2 related adaptor protein 2)
- ACTR1B (actin related protein 1B)
- ZAP70 (zeta chain of T cell receptor associated protein kinase 70)
- PLCG1 (phospholipase C gamma 1)
- KIF4A (kinesin family member 4A)
- LAT (linker for activation of T cells)
- UBC (ubiquitin C)
- CTSF (cathepsin F)
- CTSH (cathepsin H)
- CD3D (CD3 delta subunit of T-cell receptor complex)
- KLC2 (kinesin light chain 2)
- LCK (LCK proto-oncogene, Src family tyrosine kinase)
- CTSD (cathepsin D)
- KIF23 (kinesin family member 23)
- PTPN6 (protein tyrosine phosphatase non-receptor type 6)
- KIF26A (kinesin family member 26A)
- KIF3C (kinesin family member 3C)
- KIF20A (kinesin family member 20A)
- DYNC1I1 (dynein cytoplasmic 1 intermediate chain 1)
- PTPN11 (protein tyrosine phosphatase non-receptor type 11)
- DYNC2LI1 (dynein cytoplasmic 2 light intermediate chain 1)
- KLC4 (kinesin light chain 4)
- ACTR1A (actin related protein 1A)
- OSBPL1A (oxysterol binding protein like 1A)
- CD3E (CD3 epsilon subunit of T-cell receptor complex)
- KIF5A (kinesin family member 5A)
- KIF2B (kinesin family member 2B)
- PAG1 (phosphoprotein membrane anchor with glycosphingolipid microdomains 1)
- CD247 (CD247 molecule)
- CTSO (cathepsin O)
- CTSC (cathepsin C)
- DNM3 (dynamin 3)
- DYNC1H1 (dynein cytoplasmic 1 heavy chain 1)
- DYNLL2 (dynein light chain LC8-type 2)
- CTSK (cathepsin K)
- KIF3B (kinesin family member 3B)
- PDCD1 (programmed cell death 1)
- RILP (Rab interacting lysosomal protein)
- PTPRC (protein tyrosine phosphatase receptor type C)
- KIF2A (kinesin family member 2A)
